# venous endothelial cell differentiation (GO:0060843)

Organism: Homo sapiens
Source: miEAA, GO Annotations indirect mature

microRNAs (44):
hsa-miR-30e-5p hsa-miR-623 hsa-miR-519d-5p hsa-miR-6761-3p hsa-miR-146a-5p hsa-miR-200c-3p hsa-miR-363-3p hsa-miR-24-3p hsa-miR-515-5p hsa-miR-5088-3p hsa-miR-410-3p hsa-miR-139-5p hsa-miR-204-5p hsa-miR-9-5p hsa-miR-181a-5p hsa-miR-335-3p hsa-miR-30d-5p hsa-miR-144-3p hsa-miR-30c-5p hsa-miR-27b-3p hsa-miR-326 hsa-miR-30a-5p hsa-miR-101-3p hsa-miR-1277-3p hsa-miR-449a
hsa-miR-34b-3p hsa-miR-519e-5p hsa-miR-4755-5p hsa-miR-5196-3p hsa-miR-211-5p hsa-miR-5695 hsa-miR-30a-3p hsa-miR-200b-3p hsa-miR-34c-5p hsa-miR-627-3p hsa-miR-23b-3p hsa-miR-4793-5p hsa-miR-5006-3p hsa-miR-10b-5p hsa-miR-30b-5p hsa-miR-129-5p hsa-miR-34a-5p hsa-miR-296-5p hsa-miR-935
